# CRD-mediated mRNA stabilization

Organism: Mus musculus
Source: miEAA, miRPathDB GO Biological process mature

microRNAs (5):
mmu-miR-3092-3p mmu-miR-3080-3p mmu-miR-511-5p mmu-miR-1946b mmu-miR-532-5p
